Organism: Rattus norvegicus
Source: Rat Genome Database disease ontology annotations
Evidence codes: ISO sequence orthology

Genes annotated directly (1):
- H6pd (hexose-6-phosphate dehydrogenase (glucose 1-dehydrogenase)): ISO from OMIM; ISO from ClinVar PMID:16356929

Disease: cortisone reductase deficiency 1
A cortisone reductase deficiency that is characterized by failure to regenerate cortisol via the enzyme 11-beta-hydroxysteroid dehydrogenase which requires NADPH regeneration by hexose-6-phosphate dehydrogenase, resulting in ACTH-mediated adrenal hyperandrogenism. It has material basis in autosomal recessive inheritance of homozygous or compound heterozygous mutation in the hexose-6-phosphate dehydrogenase gene (H6PD) on chromosome 1p36.
Identifier: DOID:0090141
Synonyms: CORTRD1; H6PD-related condition
Parent terms: is a autosomal recessive disease; is a cortisone reductase deficiency
